microRNA set: RAB6C
Species: Homo sapiens
Database: miEAA, miRTarBase mature

microRNAs (28):
hsa-miR-127-5p, hsa-miR-1279, hsa-miR-155-5p, hsa-miR-192-5p, hsa-miR-21-5p, hsa-miR-215-5p, hsa-miR-3125, hsa-miR-3916, hsa-miR-3928-5p, hsa-miR-4311, hsa-miR-4652-5p, hsa-miR-4659a-5p, hsa-miR-4659b-5p, hsa-miR-4776-3p, hsa-miR-5580-3p, hsa-miR-5590-5p, hsa-miR-6077, hsa-miR-6758-5p, hsa-miR-6796-3p, hsa-miR-6806-3p, hsa-miR-6856-5p, hsa-miR-6859-5p, hsa-miR-6880-5p, hsa-miR-6894-5p, hsa-miR-7154-3p,
hsa-miR-765, hsa-miR-766-5p, hsa-miR-7847-3p
